protein dimerization activity
Mus musculus, Gene Ontology annotations

The formation of a protein dimer, a macromolecular structure consists of two noncovalently associated identical or nonidentical subunits.

Identifier: GO:0046983
Parent terms: is a protein binding
Child terms with annotated genes: protein homodimerization activity (823); protein heterodimerization activity (344)
Aspect: molecular function
Further genes annotated only to more specific terms: 985
Evidence codes: IDA direct assay; IEA electronic annotation; IMP mutant phenotype; IPI physical interaction; ISO sequence orthology; ISS sequence or structural similarity

Genes annotated directly (15):
- Ceacam1 (CEA cell adhesion molecule 1): enables, ISS; ISO
- Mitf (melanogenesis associated transcription factor): enables, IPI with Mitf PMID:23207919; IEA
- Pycard (PYD and CARD domain containing): enables, IMP PMID:24407287; ISS; IEA; ISO
- Pdcd6ip (programmed cell death 6 interacting protein): enables, IPI with Pdcd6 PMID:10200558
- Hps4 (HPS4, biogenesis of lysosomal organelles complex 3 subunit 2): enables, IEA; ISO; ISS PMID:12663659
- Hnf1a (HNF1 homeobox A): enables, IPI with Hnf1a PMID:11106484; IEA; ISO
- Bok (BCL2-related ovarian killer): enables, ISO; IEA
- Stat3 (signal transducer and activator of transcription 3): enables, IPI with PR:P42225 (has input PR:P42225) PMID:11579100; IPI with Stat3 (has input Stat3) PMID:11579100
- Ccdc88c (coiled-coil domain containing 88C): enables, IDA PMID:33929515
- Stat5b (signal transducer and activator of transcription 5B): enables, IDA PMID:20639532
- Adcy8 (adenylate cyclase 8): enables, ISS; ISO
- Nsmce3 (NSE3 homolog, SMC5-SMC6 complex component): enables, ISS; ISO
- Prrx2 (paired related homeobox 2): enables, IDA PMID:29195835
- Pdcd6 (programmed cell death 6): enables, IPI with Pdcd6ip PMID:10200558; IEA; ISO
- Dsg3 (desmoglein 3): enables, IDA PMID:30949721

Genes annotated directly: enables, ISO (10):
- Sp100 (nuclear antigen Sp100)
- Ppp3ca (protein phosphatase 3, catalytic subunit, alpha isoform)
- Mcl1 (myeloid cell leukemia sequence 1)
- Hps1 (HPS1, biogenesis of lysosomal organelles complex 3 subunit 1)
- Ceacam2 (CEA cell adhesion molecule 2)
- Csprs (component of Sp100-rs)
- Epm2a (epilepsy, progressive myoclonic epilepsy, type 2 gene alpha)
- Nscme3l (NSE3 homolog, SMC5-SMC6 complex component like)
- Pkm (pyruvate kinase, muscle)
- Add1 (adducin 1)

Genes annotated directly: enables, IEA (145):
- Meiosin (meiosis initiator)
- St13 (suppression of tumorigenicity 13)
- Arnt (aryl hydrocarbon receptor nuclear translocator)
- Mycn (Mycn proto-oncogene, bHLH transcription factor)
- Btrc (beta-transducin repeat containing protein)
- Mef2c (myocyte enhancer factor 2C)
- Npas4 (neuronal PAS domain protein 4)
- Sim1 (single-minded family bHLH transcription factor 1)
- Twist2 (twist basic helix-loop-helix transcription factor 2)
- Hand1 (heart and neural crest derivatives expressed 1)
- Olig2 (oligodendrocyte transcription factor 2)
- Mycs (myc-like oncogene, s-myc protein)
- Mlxip (MLX interacting protein)
- Ptf1a (pancreas specific transcription factor, 1a)
- Mxd4 (Max dimerization protein 4)
- Usf1 (upstream transcription factor 1)
- Hes2 (hes family bHLH transcription factor 2)
- Epas1 (endothelial PAS domain protein 1)
- Figla (folliculogenesis specific basic helix-loop-helix)
- Tcf12 (transcription factor 12)
- E2f4 (E2F transcription factor 4)
- Rilpl2 (Rab interacting lysosomal protein-like 2)
- Arnt2 (aryl hydrocarbon receptor nuclear translocator 2)
- Mxd1 (MAX dimerization protein 1)
- Ano5 (anoctamin 5)
- Bhlhe40 (basic helix-loop-helix family, member e40)
- Aifm1 (apoptosis-inducing factor, mitochondrion-associated 1)
- Mlx (MAX-like protein X)
- Zbed6 (zinc finger, BED type containing 6)
- Sohlh1 (spermatogenesis and oogenesis specific basic helix-loop-helix 1)
- Tcf3 (transcription factor 3)
- Hif3a (hypoxia inducible factor 3, alpha subunit)
- E2f1 (E2F transcription factor 1)
- Ascl4 (achaete-scute family bHLH transcription factor 4)
- Neurod4 (neurogenic differentiation 4)
- Sohlh2 (spermatogenesis and oogenesis specific basic helix-loop-helix 2)
- Id4 (inhibitor of DNA binding 4)
- Atoh8 (atonal bHLH transcription factor 8)
- Tcf15 (transcription factor 15)
- E2f6 (E2F transcription factor 6)
- Ncoa1 (nuclear receptor coactivator 1)
- Usf2 (upstream transcription factor 2)
- Myf5 (myogenic factor 5)
- Srebf1 (sterol regulatory element binding transcription factor 1)
- Neurog3 (neurogenin 3)
- Hes1 (hes family bHLH transcription factor 1)
- Polr2j (polymerase (RNA) II (DNA directed) polypeptide J)
- Ano1 (anoctamin 1, calcium activated chloride channel)
- Srf (serum response factor)
- Bhlhe23 (basic helix-loop-helix family, member e23)
- Polr1c (polymerase (RNA) I polypeptide C)
- Ano4 (anoctamin 4)
- Npas3 (neuronal PAS domain protein 3)
- Atoh1 (atonal bHLH transcription factor 1)
- Ascl1 (achaete-scute family bHLH transcription factor 1)
- Tcf21 (transcription factor 21)
- Bhlha15 (basic helix-loop-helix family, member a15)
- Tcf24 (transcription factor 24)
- Rilpl1 (Rab interacting lysosomal protein-like 1)
- Ano3 (anoctamin 3)
- Tal1 (T cell acute lymphocytic leukemia 1)
- Tcf4 (transcription factor 4)
- Sim2 (single-minded family bHLH transcription factor 2)
- Helt (helt bHLH transcription factor)
- Twist1 (twist basic helix-loop-helix transcription factor 1)
- Bhlha9 (basic helix-loop-helix family, member a9)
- Tfap4 (transcription factor AP4)
- Hes3 (hes family bHLH transcription factor 3)
- Ascl5 (achaete-scute family bHLH transcription factor 5)
- Neurod2 (neurogenic differentiation 2)
- Ahrr (aryl-hydrocarbon receptor repressor)
- Tfeb (transcription factor EB)
- Tcf23 (transcription factor 23)
- Hey2 (hairy/enhancer-of-split related with YRPW motif 2)
- Bmal1 (basic helix-loop-helix ARNT like 1)
- Myc (Myc proto-oncogene, bHLH transcription factor)
- Zmym1 (zinc finger, MYM domain containing 1)
- Olig1 (oligodendrocyte transcription factor 1)
- Npas1 (neuronal PAS domain protein 1)
- Myog (myogenin)
- Zbed4 (zinc finger, BED type containing 4)
- Myf6 (myogenic factor 6)
- Mef2d (myocyte enhancer factor 2D)
- Myod1 (myogenic differentiation 1)
- Id2 (inhibitor of DNA binding 2)
- Nhlh1 (nescient helix loop helix 1)
- Usf3 (upstream transcription factor family member 3)
- Hand2 (heart and neural crest derivatives expressed 2)
- Neurod6 (neurogenic differentiation 6)
- Mesp2 (mesoderm posterior 2)
- Srebf2 (sterol regulatory element binding factor 2)
- Msc (musculin)
- Hey1 (hairy/enhancer-of-split related with YRPW motif 1)
- Mlxipl (MLX interacting protein-like)
- Mxd3 (Max dimerization protein 3)
- Bhlhe22 (basic helix-loop-helix family, member e22)
- Neurog1 (neurogenin 1)
- Ascl2 (achaete-scute family bHLH transcription factor 2)
- Mnt (max binding protein)
- Mxi1 (MAX interactor 1, dimerization protein)
- E2f5 (E2F transcription factor 5)
- Asmt (acetylserotonin O-methyltransferase)
- Mesp1 (mesoderm posterior 1)
- Nhlh2 (nescient helix loop helix 2)
- Ano7 (anoctamin 7)
- Ano6 (anoctamin 6)
- Heyl (hairy/enhancer-of-split related with YRPW motif-like)
- E2f3 (E2F transcription factor 3)
- Tal2 (T cell acute lymphocytic leukemia 2)
- Olig3 (oligodendrocyte transcription factor 3)
- Atoh7 (atonal bHLH transcription factor 7)
- Clock (clock circadian regulator)
- Thap12 (THAP domain containing 12)
- Max (Max protein)
- E2f2 (E2F transcription factor 2)
- Fbxw11 (F-box and WD-40 domain protein 11)
- Neurog2 (neurogenin 2)
- Mycl (Mycl proto-oncogene, bHLH transcription factor)
- Mef2b (myocyte enhancer factor 2B)
- Rilp (Rab interacting lysosomal protein)
- Lyl1 (lymphoblastomic leukemia 1)
- Msgn1 (mesogenin 1)
- Hes7 (hes family bHLH transcription factor 7)
- Ascl3 (achaete-scute family bHLH transcription factor 3)
- Scx (scleraxis scleraxis bHLH transcription factor)
- Id1 (inhibitor of DNA binding 1, HLH protein)
- Npas2 (neuronal PAS domain protein 2)
- Polr1d (polymerase (RNA) I polypeptide D)
- Hes6 (hairy and enhancer of split 6)
- Tfe3 (transcription factor E3)
- Polr2c (polymerase (RNA) II (DNA directed) polypeptide C)
- Ncoa2 (nuclear receptor coactivator 2)
- Mga (MAX gene associated)
- Ferd3l (Fer3 like bHLH transcription factor)
- Bmal2 (basic helix-loop-helix ARNT like 2)
- Hes5 (hes family bHLH transcription factor 5)
- Tcfl5 (transcription factor-like 5 (basic helix-loop-helix))
- Tfec (transcription factor EC)
- Mef2a (myocyte enhancer factor 2A)
- Id3 (inhibitor of DNA binding 3)
- Ncoa3 (nuclear receptor coactivator 3)
- Neurod1 (neurogenic differentiation 1)
- Bhlhe41 (basic helix-loop-helix family, member e41)
- Ahr (aryl-hydrocarbon receptor)
- Hif1a (hypoxia inducible factor 1, alpha subunit)

Genes annotated directly: enables, IEA; ISO (8):
- Il10 (interleukin 10)
- Add2 (adducin 2)
- Dsc2 (desmocollin 2)
- Pef1 (penta-EF hand domain containing 1)
- Ano2 (anoctamin 2)
- Apoe (apolipoprotein E)
- Ppp3cb (protein phosphatase 3, catalytic subunit, beta isoform)
- Ccl11 (C-C motif chemokine ligand 11)

Genes annotated directly: enables, ISS; IEA; ISO (7):
- Dsg2 (desmoglein 2)
- Gars1 (glycyl-tRNA synthetase 1)
- Grm7 (glutamate receptor, metabotropic 7)
- Hsp90ab1 (heat shock protein 90 alpha (cytosolic), class B member 1)
- Nars1 (asparaginyl-tRNA synthetase 1)
- Nsmce1 (NSE1 homolog, SMC5-SMC6 complex component)
- Slc4a11 (solute carrier family 4, sodium bicarbonate transporter-like, member 11)
